Organism: Homo sapiens
Source: Enrichr library CellMarker Augmented 2021
Set type: marker genes of a cell type
Resource: http://biocc.hrbmu.edu.cn/CellMarker/

Genes (94):
FPR2, GZMH, DDX11L9, LY6G6F, CXCR1, DEFA1, S100A8, CMTM5, AHSP, PROK2, FCGR3B, CXCR2, PF4, GP5, HBG2, HBM, TRIM10, SLC4A1, P2RY13, CMTM2, PPBPP2, LILRA5, LGALS12, ADGRE3, ACRBP,
SCGB1C1, P2RY12, HBA2, AKAP19, S100A12, TREML1, NAT8B, FPR1, OR2W3, FCN1, S100A9, EPB42, DDX11L10, MNDA, GRAP2, CEACAM3, CLEC12A, CLEC4E, FCRL6, PF4V1, PTCRA, BEND2, RGS18, AQP10, LILRA1,
KLRF1, ALAS2, ITGA2B, TAL1, DYTN, CA1, HBB, TLR5, GFI1B, CLEC4D, PLA2G12A, GP9, PADI4, TUBB1, CXCR2P1, GSTA6P, IFIT1B, TRIM58, SH2D1B, PTGDR, MAP3K7CL, HEMGN, MAX, SELP, PPBP,
APOBEC3A, CABP5, TRBV7-5, CD300E, CLEC1B, SLFN14, PTP4A2P2, NFE2, FCGR3A, SCGB1C2, GATA1, MCEMP1, RUFY1, CLC, HBA1, LY6G6E, HBD, DEFA3, F13A1

Set: Megakaryocyte Progenitor cell:Peripheral Blood
